Organism: Homo sapiens
Source: Enrichr library Rummagene signatures
Set type: gene sets mined from supplementary tables of open-access papers
Resource: https://rummagene.com/

Labelled down (275):
AADAT ABCA3 ADAM8 ADAMTS1 ADGRL2 ADRA1B ADTRP AFF3 AGFG2 AGR2 ALAD ALKBH2 ALPG ALPI ALPP AMIGO2 ANGPTL4 ASAH2 ATP8A1 B3GNT7 B4GALNT3 BABAM1 BANK1 BATF BEX1
BEX2 BMAL1 BTBD9 CALB2 CAP2 CCDC106 CCDC68 CCDC69 CELF2 CERS6 CFH CHAC1 CHRDL1 CLGN CLPSL2 CNN1 COL11A1 COLGALT2 COMMD1 CPQ CPVL CSRP2 CST3 CXCL10 CYFIP2
CYP26B1 CYTH4 DBN1 DDAH2 DDX39A DEPTOR DHRS2 DTNA DTNBP1 DUSP6 ELAPOR2 EML6 ENTPD3 ESAM ESPN ETV1 F2RL1 F2RL2 FAM13A FGF5 FKBP1B FOXA2 FOXF2 FRAS1 FZD1
FZD8 GALNT6 GAS6 GCDH GFAP GINS4 GMNN GPR146 GPR153 GPR39 GSPT2 GSTT2 GSTT2B H3C13 H3C14 H3C15 H3C2 HHIP HID1 HLA-DMA HLX HMGA1 HMGN5 HOXD1 HSD17B8
HTR7 ICA1 IDNK IFTAP IGFBP4 IL17D IL17RB IL31RA INSYN2B ITGA10 ITIH4 JAG1 JAZF1 KCNS3 KHDRBS3 LAMA4 LBH LDHD LEF1 LFNG LNX1 LRRC8C LTBP1 LUM LYPD1
MAL2 MAML3 MAN1A1 MANSC1 MARCKSL1 MAST4 MEF2C MERTK METTL25 MGST2 MOCS1 MREG MRPL40 MSI2 MSRA MUSK MVK MYO1F NALF1 NDUFB7 NEGR1 NGFR NHERF2 NLRP3 NR2F1
NUDT18 NUTM2A NUTM2B NUTM2D NUTM2E NUTM2F NUTM2G OSR1 OTULINL P2RY2 PDE4D PGF PHC1 PHLDA2 PID1 PINLYP PKDCC PKIA PLPP4 PLXNA1 PMEPA1 PMVK PPFIBP2 PPP2R2C PRICKLE4
PRMT6 PRSS12 PTK7 PTN PTPN13 R3HCC1 RAB38 RAB3A RADX RAPGEF3 RASEF RGCC RHOJ RIMS1 RNF128 RNF152 RNFT2 RNLS ROBO1 ROM1 RPH3AL RPL18A RPS17 RTBDN S100A16
S100A4 SALL2 SATB1 SCN5A SCNN1A SCP2 SDC2 SERHL SERHL2 SERPINB8 SERPINI1 SESN3 SH3BGRL2 SHISA2 SLAIN1 SLAMF7 SLC14A1 SLC1A7 SLC25A23 SLC29A1 SLC37A2 SLC38A4 SLC4A11 SLCO4A1 SMIM29
SMPDL3A SORL1 SOX4 SP140 SP140L SPDEF SPRED3 SPRY1 SPRY2 SPRY4 SRD5A3 STEAP1 STEAP1B STX1A SUSD5 SYNGR1 TEKTIP1 TFF1 TFF2 TFF3 TMEM14A TMEM154 TMEM156 TMEM163 TMEM238
TMEM38A TMEM45B TMLHE TNFRSF11A TNFSF15 TOGARAM2 TRAM1L1 TRPS1 TRPV2 TRPV4 TSHZ1 TSPAN1 TSPAN12 TSPAN8 TSPAN9 TTC5 UGT8 USP44 VEPH1 VIPR1 WDR83 WFDC3 ZNF618 ZNF804A ZNF821

Set: PMC9530161-41419 2022 5296 MOESM2 ESM.xlsx-Tab7 TRIM11-KD-down genes-Table 7 Down-regulated Genes In TRIM11-KD TRIM11-KD1 Control Overlap TRIM11-KD2 Control
Study: PMC9530161
